# absent semicircular canals

Organism: Mus musculus
Source: Mouse Genome Informatics, Mammalian Phenotype annotations of single-gene genotypes

missing organ of balance; consists of three bony tubes within which the semicircular ducts are located

Genes whose perturbation gives this phenotype (15):
- Dlx5 (distal-less homeobox 5): Dlx5<tm1Levi>/Dlx5<tm1Levi> PMID:12142028
- Fign (fidgetin): Fign<fi>/Fign<fi>; Fign<tm1Frk>/Fign<fi> PMID:11017077
- Gata3 (GATA binding protein 3): Gata3<tm1Gsv>/Gata3<tm1Gsv> PMID:11135239; Gata3<tm2Gsv>/Gata3<tm2Gsv> PMID:11135239
- hb (head bobber): hb/hb
- Hmx2 (H6 homeobox 2): Hmx2<tm1Tlu>/Hmx2<tm1Tlu> PMID:11748138; Hmx3/Hmx2<tm3Tlu>/Hmx3/Hmx2<tm3Tlu> PMID:15363417
- Hmx3 (H6 homeobox 3): Hmx3/Hmx2<tm3Tlu>/Hmx3/Hmx2<tm3Tlu> PMID:15363417
- Hoxa1 (homeobox A1): Hoxa1<tm1Ipc>/Hoxa1<tm1Ipc> PMID:1680563
- Lmo4 (LIM domain only 4): Lmo4<tm1Gan>/Lmo4<tm1Gan> PMID:19913004
- Lmx1a (LIM homeobox transcription factor 1 alpha): Lmx1a<bsd>/Lmx1a<bsd> PMID:23226461; Lmx1a<mtl>/Lmx1a<mtl> PMID:23226461
- Otx1 (orthodenticle homeobox 1): Otx1<tm1Asim>/Otx1<tm1Asim> PMID:8841200
- Pv (pivoter): Pv/Pv<+>
- Six1 (sine oculis-related homeobox 1): Six1<tm1Rsd>/Six1<tm1Rsd> PMID:14628042; Six1<tm1Mair>/Six1<tm1Mair> PMID:12834866
- Slc25a13 (solute carrier family 25 (mitochondrial carrier, adenine nucleotide translocator), member 13): Slc25a13<hspn>/Slc25a13<hspn> PMID:29301908
- Tbx1 (T-box 1): Tbx1<tm1Bld>/Tbx1<tm1Bld> PMID:12913075
- Wt (waltzer-type): Wt/Wt<+> PMID:13834122

Identifier: MP:0000036
Parent terms: is a abnormal semicircular canal morphology
